deadenylation-dependent decapping of nuclear-transcribed mRNA
Homo sapiens, Harmonizome dataset GO Biological Process Annotations 2023

Cleavage of the 5'-cap of a nuclear mRNA triggered by shortening of the poly(A) tail to below a minimum functional length. (Gene Ontology, GO_0000290)

Link: http://amigo.geneontology.org/amigo/term/GO_0000290
Set type: biological process
Association: gene-biological process associations from curated gene annotations
Measurement: association by literature curation

Genes (8):
- CNOT7 (CCR4-NOT transcription complex subunit 7)
- DCP1A (decapping mRNA 1A)
- DCP1B (decapping mRNA 1B)
- DCP2 (decapping mRNA 2)
- DCPS (decapping enzyme, scavenger)
- LSM1 (LSM1 homolog, mRNA degradation associated)
- PATL1 (PAT1 homolog 1, processing body mRNA decay factor)
- PATL2 (PAT1 homolog 2)
